T-cyt-mem, Kidney
Homo sapiens, singleCellBase

Papers: Single cell transcriptomics identifies focal segmental glomerulosclerosis remission endothelial biomarker
Tissue: Kidney

Markers, PMID 32107344 (2):
- KLRB1 (killer cell lectin like receptor B1)
- IL7R (interleukin 7 receptor)
